Organism: Saccharomyces cerevisiae S288C
Source: Gene Ontology annotations
Aspect: molecular function
Evidence codes: IEA electronic annotation; IMP mutant phenotype; RCA reviewed computational analysis

Genes annotated directly (2):
- ARO8: enables, RCA (part of chorismate metabolic process; occurs in cytosol; has input keto-phenylpyruvate; has input L-glutamate(1-); has output 2-oxoglutarate(2-))
- HIS5 (histidinol-phosphate transaminase): enables, IMP PMID:14190241; IEA; RCA (part of chorismate metabolic process; occurs in cytosol; has input keto-phenylpyruvate; has input L-glutamate(1-); has output 2-oxoglutarate(2-)); RCA (part of L-histidine biosynthetic process; occurs in cytosol; has input L-glutamate(1-); has input 3-(imidazol-4-yl)-2-oxopropyl phosphate(2-); has output 2-oxoglutarate(2-)); 1 more

GO term: L-histidinol-phosphate:2-oxoglutarate transaminase activity
Catalysis of the reaction: L-histidinol-phosphate + 2-oxoglutarate = 3-(imidazol-4-yl)-2-oxopropyl phosphate + L-glutamate.
Identifier: GO:0004400
Synonyms: histidinol-phosphate aminotransferase activity; histidinol-phosphate transaminase activity
Parent terms: is a amino acid transaminase activity
